Organism: Drosophila melanogaster
Source: Alliance of Genome Resources curated wild-type expression

Genes expressed here (2):
- ct (cut): (adult stage, immunohistochemistry) PMID:21303851
- vvl (ventral veins lacking): (adult stage, in situ reporter) PMID:21303851

Structure: transmedullary neuron Tm3b
Transmedullary neuron that terminates in lobula layers 1 and 4 with bleb-like terminal arborizations. It has fine arborizations in medulla layers M1, M4, and M5, and has bleb-type arborization in medulla layers M1, M4, M9 and M10 (Fischbach and Dittrich, 1989). It has a small branch at medulla layer M8 that projects towards medulla layer M10, which distinguishes it from the Tm3a (Tm3) neuron (Hasegawa et al., 2011).
Identifier: FBbt:00110071
Synonyms: Tm3b
Parent terms: is a transmedullary neuron
